Disease: tooth and nail syndrome
Species: Drosophila melanogaster
Database: Alliance of Genome Resources disease annotations
Description: A syndrome that affects the teeth, nails, hair, and/or skin. It is characterized by absence (hypodontia) and/or malformation of certain primary (deciduous) and secondary (permanent) teeth occurring in association with improper development of the nails, particularly the toenails.
Identifier: DOID:6678
Synonyms: dysplasia of nails with hypodontia; ECTD3; ECTODERMAL DYSPLASIA 3, TOOTH/NAIL TYPE; ECTODERMAL DYSPLASIA 3, WITKOP TYPE; hypoplastic enamel-onycholysis-hypohidrosis syndrome; nail dysplasia with hypodontia
Parent terms: is a anodontia; is a syndrome; is a Malformed Nails
Evidence codes: IEA electronic annotation

Associated genes (1):
- Dr (Drop): implicated via orthology, IEA based on MSX1 (Hsa)
